# ZNF384_CH12.LX_mm9_1

Organism: Mus musculus (genes given as human orthologs)
Source: Harmonizome dataset ENCODE Transcription Factor Binding Site Profiles
Set type: transcription factor binding site profile
Association: gene-transcription factor binding site profile associations by binding of transcription factor near transcription start site of gene in cell line
Measurement: transcription factor DNA-binding by ChIP-seq

Genes (2167):
ASPM, SINHCAF, EIF3C, ASCL4, CD180, BCLAF3, CDC6, HIVEP2, BTBD1, IL36G, ENPP2, NDUFAF7, CNKSR1, MITD1, EGLN2, HDIP1, NAT8, HCAR2, BTD, MALT1, LY96, MSH4, AGER, MSTO1, MAPK8IP3,
IKBKE, FAS, IMMT, C5orf15, MAPKAP1, MTDH, FBXO5, MOB3A, CNPY4, LMF1, ALKBH4, CLTB, CXXC1, EMG1, KRT12, COL7A1, GPCPD1, ADAM8, BBS7, NEK8, CGGBP1, CLN5, MAD2L1BP, FAM216A, LCLAT1,
AKT2, CRYGN, AHCTF1, ABTB3, ADAM9, BACH1, ABCC2, ABCC10, MIR155, CALR3, MYDGF, FBXO9, CACNA1F, LEPROTL1, MIR199B, GNMT, ATP1A1, ARPC5L, ESS2, BLMH, LYL1, GGT5, ARL13A, ADHFE1, LRP2BP,
BMPR2, LAMTOR3, GATC, CCAR1, MTMR4, NAPSA, IFNLR1, GFI1B, CLINT1, LAT2, ACADSB, HELZ2, GYPC, HLA-G, AGPAT4, INO80, GFPT2, ABCA6, MOSPD3, NDUFA13, FAM131C, CNKSR3, RETREG2, GNG12, CDK5RAP2,
CRADD, LHX1, ITGB3, GDF1, DGUOK, GINS1, ITGAL, KIF15, GOT1L1, CYRIB, NCAPH, HOXC6, MLLT3, FGFR1OP2, ANAPC15, EWSR1, MBNL3, ACSL3, CALCOCO1, COMMD7, FXN, BEST2, CAPZA2, LBR, NANP,
ANAPC1, ATG16L1, FDPS, DCPH1, CHCHD7, ARL5C, CAAP1, E2F1, BCL2L1, MORC2, B3GNT4, CYB5D1, MCIDAS, ANGPTL4, NAA16, FAM117A, HBQ1, GBF1, KLF10, CHADL, CTSB, MGA, COQ4, DRG1, MTSS1,
ATP10D, BLVRA, ATAD1, CTSH, CEP41, ADK, MTRF1L, EED, CFAP210, LIPH, APOM, CNOT11, ESM1, CYP2W1, AFF1, CHLSN, EGLN3, MRPL10, RTRAF, CASK, IQCE, KLHL7, GIMAP1, MAP2K7, ATP6V0B,
FYB1, FIGNL1, KPNA2, HIP1R, IER5L, CCDC146, GADD45G, HIGD2A, MARCHF6, RIDA, HES1, EID1, MTHFS, DPY19L2, BRCA1, CEP44, ITM2B, FASTKD1, GNAT1, GGACT, LETM2, GTF2IRD1, GPR19, CCM2, CD47,
CABIN1, BTNL10P, KRT222, GPR35, DNAJB7, FRRS1, EPCAM, CCDC92, IBTK, ATP13A3, ARID4B, ALG6, GATA3, C1orf162, CBL, MMACHC, LEO1, ALDH9A1, TENT5D, HNRNPUL2, EXD2, SIRAL1, C6orf89, GOLGA7, FHOD3,
MIR148A, MAP2K5, CD53, CCZ1, H3C6, ANGPTL6, MREG, LGR4, LRRC43, DUSP16, IRAK2, FGF9, METTL14, VMA22, CDKL5, KHK, ATP5F1B, ARRDC2, KANSL1L, DGKH, ABCG2, GCKR, GNG2, KLHL15, MIR17,
CELF5, MSH5, LOC102723545, DNALI1, C1QTNF1, CNPY3, C7, KDM5A, LCK, DAPP1, MYB, POGLUT3, LIPT1, CDCP1, IMP3, CYB561D1, ARRDC3, MNDA, ADAM2, HES7, DHX57, DHX38, IL2RA, KLF2, IFNA13,
GPR183, FAM185A, C4orf33, MAP4, NDFIP1, HDHD5, LAG3, GLT8D2, COL6A5, INO80E, GLMN, JADE2, MIR17HG, GPR85, ADO, C6orf47, LRRC58, HSPBP1, HIP1, AZI2, CSPP1, FKBP14, GLG1, ATL3, GLRX2,
CROCC, GRIPAP1, MYCBP, LY6G6F, GPBP1, ATP6V0E2, HSP90B1, CAPNS1, ATP1B2, MED6, IL1RAP, CHD6, DCK, FLCN, ATOSA, MIR10A, AP4S1, CBX6, CFAP52, HECTD1, MBNL1, CFLAR, MARCKS, CAMTA1, KLK8,
APAF1, MCM2, AAMDC, COX7A1, GRN, NCOA3, INTS3, MIR19A, ELF1, COL10A1, MAFF, ASB4, DNAJB9, FBXL8, FKBPL, EXTL3, HYLS1, BAZ2B, DBP, CEP135, CLCN5, CBX7, IFIT2, BHLHE41, LYRM4,
E2F4, NARS1, FANCA, ID2, APOC1, ARV1, MON2, KIFC1, CSNK1A1, MBD5, IQSEC1, FAM241A, GABRA1, MIR10B, CREBRF, GOSR2, MS4A1, DDX6, CDV3, DDIT4, CASTOR2, H3C8, DOP1B, LHPP, H2BC8,
CELF2, CILK1, HNF1B, KRT10, COPS5, NEDD4, INTS13, CDKL3, GSKIP, EPN1, CDX1, EEF2, HIPK1, DNAJC21, NADK, GRB2, CDK6, CCNQP1, KIAA1143, CTSA, NAB1, ATP9A, H2AC13, DAGLB, LRRN4CL,
EPB41L5, CYP39A1, BEND3, FBXO30, LRRC40, FARS2, CREM, HLCS, HOXB2, COG4, GOLM1, EDRF1, CCDC9, KCNJ2, GPX4, HSPH1, HEATR5B, BATF3, ATP2A2, CDYL2, CCNE1, HPF1, EPB41L2, DGKG, HELZ,
CACNG5, CDK14, FAM170B, HPS5, EPC1, LY6G5C, CRYZ, MED14, C1QL3, LRRC39, ERCC6L, FBXW2, MZF1, GMFG, AKIRIN1, MYBPC2, FANCC, ANAPC5, GLI1, ATP1B3, ARRDC5, CRY1, CD80, CDK17, ELMO2,
ALDH2, GALNT12, H2BC14, L3MBTL3, GMEB1, MDP1, ILK, CHRAC1, FOCAD, CRPPA, DNAJC5G, BBS12, CTU2, CATSPER2, FBXO47, NAA20, AMD1, NCALD, N4BP2, JUN, BTK, FAM171A1, KRT86, FOXD2, FKBP7,
C5orf22, IPO4, IKZF3, LUC7L2, NAT2, HEG1, MIR152, CISD2, DHPS, GPR18, TENT5A, KAT2A, IARS2, EBF1, MRPL30, CBLN3, BTLA, DMRT3, CHFR, CCDC122, ANKRD13C, NDEL1, IL17RD, CSRNP1, MGARP,
KIZ, FBXO45, ACP1, GTPBP4, NDOR1, DPF3, BRPF3, DDX20, COMTD1, BCL7A, D2HGDH, CCP110, CHEK1, ECHDC2, BUB3, MIR18A, CDK11B, NAGK, GNL3, AP2A2, CEBPZ, MCM9, HINT2, MARCHF7, FKBP5,
FKBP15, CFDP1, FBXO25, MINDY1, GUCY1A1, HLX, FABP6, AP1G1, ACP3, C18orf54, NDUFS6, C2orf80, CDK2AP1, GFM2, CDCA5, CNRIP1, CSNK1G1, GRAMD1C, MICU1, LRMDA, LOC100132146, HIRA, CLK3, DBI, CFAP418,
DCAF5, FNDC4, EIF1AD, FUT8, DYNLL1, GOT2, VPS26C, CD24, C9orf40, LARP7, CCPG1, MIR762, CNPPD1, ANKRD34C, NAA38, IFFO1, SVBP, MPPE1, MTIF3, FSBP, MCOLN3, CNTROB, BARD1, DCP2, KIF23,
CDR2, FBXO36, AMIGO1, MCM3AP, DTNB, TSLIG3C, FHIP1B, HDAC8, FOXP4, AMIGO2, MINDY3, ATG16L2, BRAT1, LRRC3C, JAM2, ING4, DMTF1, GJC1, CSF1R, KARS1, MFAP3, ERAP1, FFAR2, TIMCC, EFNA5,
METTL17, H3-3A, FBXW4, TAFA2, FADS6, HSD3B7, ARHGEF4, CD72, DEK, CDH5, IRAG2, DOK3, MYBPH, CTSC, CLDN25, LCP1, CNOT6, C19orf44, HIKESHI, LGI1, LUZP1, MSL1, CITED2, MAS1, GEM,
AFF4, NCCRP1, ITGA3, ETV1, DPH5, BRPF1, GRK2, FLI1, KIAA0930, HEATR5A, ATP5IF1, KLF6, ARL5A, JARID2, CIRBP, ATG12, DPYSL2, JHY, HOMEZ, CHD1L, ABTB2, CLPTM1, CXCR4, DENND3, CCDC38,
ATF7IP, ABHD14A, MTA2, C10orf71, ARID5B, BRWD3, CREB3L2, C11orf65, HSPA5, DYRK1A, KDM4B, DLG1, GNB1, CPNE1, EPRS1, AP4E1, IFI16, LHX5, HDC, BBC3, HSP90AB1, GATM, GPN3, CACNA1E, CMC2,
ATF6, DNAJC1, CWC15, BOD1L1, PHAF1, IL4I1, ANXA2, LAMP2, IL10RB, C1GALT1, GTF2H1, EEF1B2, CHEK2, GBP3, H1-3, COL12A1, FAM111A, NDUFAB1, BCL7C, HSCB, DAP3, EPC2, LGALS1, MAGED1, ACKR3,
CDC42EP3, CYB5B, ATP5F1A, DPYSL5, CKAP2, ASRGL1, ITGAM, BDP1, ACOX1, KDM1B, F9, CWC25, CLK2, DUSP13B, KCTD13, EIF4H, CARD11, KRCC1, ADTRP, ANTXR2, MCM5, BARHL1, ARPC5, LSG1, DNTTIP2,
FNDC3A, AARSD1, ADAM17, LENG1, GEMIN4, DHX8, CEP57, COX6C, ANGEL1, AHSA2P, DKKL1, DDX55, MIER3, CLTC, EIF4G1, CSF2RB, ALKBH1, APP, ERP29, ASNS, MAP2K6, DCLK2, MRPS18B, ASZ1, DOK2,
BCAR1, FNTB, C17orf78, ERN1, ECSIT, MAP4K1, MBNL2, AVL9, CTSL, ABHD15, BORA, CISD3, EEF1A1, GGNBP2, BCAS2, CABP1, FRAT2, FBXO33, GATAD2A, ID1, FRG1, CASP4, AHR, H2BC3, ERCC4,
CCDC6, DDX59, HOXD4, BCL11A, ACAD8, MFAP1, LDB1, LMO4, ARL5B, ING3, MSL3, AMDHD1, DPY19L3, MLLT11, RUBCNL, AGA, FAHD1, GPR141, MCL1, EXOSC1, CXCR5, HRH4, H4C8, COPRS, AP3M1,
ACAA2, TOGARAM2, KIF11, MXI1, ICAM5, CRYL1, HACD4, MYADM, ATRAID, HEY2, HMCES, HMGN5, EFCAB9, GARS1, HOXB8, KCNMB4, KPNA4, ASXL1, GAS7, COX11, CORO7, CLIC4, CA3, CEP57L1, DYNLT1,
ARHGAP9, CITED1, FHL3, GXYLT1, AP1S2, MYO3B, ALOX5, GCC1, MIR212, IFT80, CCT6A, ARHGEF40, IL40, ARX, C2orf76, H2BC4, CHST11, ALLC, LRP6, DYNLRB1, FAM114A2, MAPK6, ENTPD1, MLLT10, AIFM1,
HEPHL1, BLK, EIF4E2, DPH2, MRPS22, ANKRD40, HNRNPK, CSTB, CHCHD4, NCF1, LIPG, CD28, C1orf105, CRELD1, CCL7, FMC1, FBXO10, FNIP1, KIAA0319, EDF1, KLRB1, CD59, KCTD16, CCDC97, HELLS,
LTA, ACTR1A, ELP2, IPO8, GALNT4, HYAL4, EIF2AK1, LENG8, CLDN6, CCDC191, ART1, EPHB4, GAA, LRTOMT, ITK, LUC7L3, GTPBP1, ATXN1L, CYB5R1, FAM124B, CRYBA2, ABCB6, CATSPER4, ZFTA, METTL15,
ATP8B3, BCAR3, GARIN2, KATNBL1, C15orf61, AKAP13, CKLF, CROT, DUS2, KLHL11, GNAQ, EXTL2, DLAT, MRPL52, COMT, MRPL18, FLNA, MIR132, EEF2K, CD2AP, FN1, IRF2BP1, CBX1, HNRNPUL1, LPCAT3,
GIMAP4, CHKB, FUS, MRPL1, GSDMD, LUC7L, CEACAM1, ALDOA, GEMIN7, NAPA, LLGL1, METTL22, CEP83, LYZL6, ARHGEF1, CNN2, FOS, BCAT1, LIMS1, CARHSP1, BORCS6, EPS15, B4GALT3, CETN3, KRTAP3-2,
CBX4, MYBPHL, CLIP4, CCDC22, MANEA, GNA13, DNAJC8, LRRC46, ATP11B, LRRC59, IFIT1, MPP3, MYO1F, CALHM1, CC2D2A, ALKBH2, ETV4, DPH3, BNIP3, GABPB2, ANP32B, DDX23, CSNK1G3, GPR171, HSD3B2,
MISO1, MMUT, CHST5, GLT8D1, ANKRD7, HPSE, JAK3, CLK1, CCDC134, INHBC, KANSL1, ARPC3, NASP, APPBP2, FNDC7, ANXA9, HIVEP3, BTBD8, AGPAT1, DND1, EYA3, MIR129-2, HORMAD2, AZIN2, CDC42SE2,
GPR34, AMZ2, DCAKD, KANK3, LAPTM4A, DHX58, GPHN, B3GNT5, EIF3D, BIRC3, GEMIN6, DNAJC2, RACK1, ATP2B1, GMCL1, DHRS1, LMF2, MYO9A, EIF2B3, DNM3OS, CABCOCO1, CREBBP, HNRNPL, FOSL2, EHHADH,
NCOA4, HNRNPH3, COPB1, EIF5B, CSE1L, FAM8A1, MILR1, DAXX, ETS2, MDK, CARS2, MYADML2, DZIP3, MBTD1, AP3M2, EARS2, LOC730159, ARNT, INAVA, CABYR, MYH9, MAX, DLGAP5, AFTPH, CIP2A,
ERLIN2, ATG4B, ADAMTS4, NDFIP2, ARHGAP19, NCOA1, CLCA4, CALM2, HSD17B4, BLTP1, FAM162B, MYOZ1, AP3S1, KLF7, FAM117B, ERH, DDB2, LYRM7, LYRM9, METTL21A, COX14, FNTA, CEP85, CECR2, ARHGAP17,
GNG10, TSLIG3A, COMMD8, MGAT4A, FAM222B, MCM3, KRT24, CIB2, CNOT2, ADRA1A, FIG4, MAGI3, HLA-DOB, BTF3, BMI1, AQP4, KASH5, ADORA2B, ESYT2, MEX3C, ERAS, HIF1A, CHMP2B, CHI3L1, GRIK4,
DHX9, RIPOR2, DHX36, CLEC1A, ATP7A, NAP1L1, CXCL12, CHCHD6, GJA1, BNIP2, SPEM2, CDC73, CFAP276, EBI3, ARL2BP, MYH2, MAN1B1, ADH5, FCRLB, IL1R2, MBTPS1, GRAMD1B, AAAS, ARPP19, ABI3BP,
CLMN, GTF2I, ACTR2, LEMD3, LEMD2, GAREM2, FGGY, CD109, DVL3, IGF2BP3, CD79A, EAPP, IGFBP2, CAPN12, MAP3K12, EXOSC7, CDC42BPG, DDX5, GOLT1B, MCF2, CDKN1B, GALK1, MYRFL, GALNT7, MKLN1,
ACAD11, CAV1, CCND2, MED9, FJX1, APOE, BIRC6, EMP1, GBP6, NIBAN3, CD200R1, IL6, CEP95, H2AC6, CLCF1, LTB, CNOT3, DNMT1, MCMBP, DHODH, GSE1, GLUD1, EPHA4, NDUFB7, ARL3,
ITGAV, CCDC30, REX1BD, ECH1, MAP6, CD164, CDCA7L, QNG1, GBP7, NCAPH2, CCSER2, MUSK, MLEC, KMT2C, LMNB1, CDC42SE1, ERBIN, FKTN, ALPL, HNRNPU, IL2RG, CCNK, NBN, VIRMA, BBIP1,
BTBD9, MORN1, CRTC3, IRF4, LRRC63, LSP1, FOXJ3, NAT10, LRRK1, ITPKB, GABARAPL2, MFAP3L, KPNA1, CENPP, ACOT9, CTNNA3, C12orf43, DDX19A, CFAP141, MND1, LNX2, EIF3L, FRAT1, FZD7, CHD3,
ADGRL1, DENND5A, MLF2, KIAA1549, AIF1, MRPL48, KAT2B, FCHSD2, BTAF1, ACBD5, MC1R, DOT1L, FIS1, AK3, CREB5, MCTS1, MRPL22, HYAL6P, HSD17B12, EEFSEC, BNIP3L, GIN1, NANOS1, CLIC1, CTSZ,
C7orf25, GPR176, MEAF6, NDE1, ARHGEF11, MIR9-2, DNAL1, DMTN, ADPGK, IMPA2, CEP15, CHD2, DRC8, DHRS11, LOC100505767, MIR491, RMC1, AKR1D1, ADNP2, DCDC2C, ASB6, COPZ2, MZT1, ENTHD1, IKZF5,
CBR3, HAGH, DPF2, MRPL44, MMP27, GRAMD1A, ARHGAP25, MATK, CHRNB4, CYP51A1, CCDC88A, COQ8A, DUS3L, AP2B1, ATP6V1E1, CFAP299, FAM171A2, ELL, USF3, LPAR4, ARL1, ME1, FBXW9, B3GNT2, HMGB1,
MINDY2, ITGB1BP1, MRPL9, MTIF2, ZNG1A, MAD2L1, BRIP1, DPH1, ACTB, AICDA, CLDND2, MAP4K3, MRPL14, H2AC14, CLP1, C3orf38, CTDNEP1, KDM2B, COPS8, MCCC1, GDI2, GSTT2, C2CD2L, PSME3IP1, CDCA4,
GNB1L, HORMAD1, DROSHA, EPAS1, AKAP12, MSH6, INPP4A, DES, CAT, ATRNL1, IL5RA, CCNA2, ATP2C1, GDI1, FAM76B, TASL, CCNI, MELK, MNAT1, BOLA2, ANXA7, MAGT1, FBXO42, MRFAP1, FANCE,
CTNND1, HCST, ATP5MG, CAGE1, ARHGAP12, ILF2, NAMPT, CC2D1B, GTF3A, CD274, LRRC57, ARCN1, KCNQ5, HSPB1, ADAMTS10, MUS81, CPT1C, MIF4GD, BLOC1S4, HCN3, EHMT2, AMD1P2, LPXN, IGF1R, ARHGAP18,
EEIG2, EXOSC8, BAHCC1, ITFG2, ATXN2L, CEP128, ANXA5, DEF8, DPY30, FUNDC2, GAL3ST2, KLHDC10, ATRIP, CENPA, LACC1, MOB1B, NAA25, KAT8, COPG2, CIRSR, HMBS, ATP13A4, GPR146, HAPSTR1, LBP,
FOXA1, IL17RC, LRRC75A, ACSL4, DTX3, MDM2, HNRNPD, EIF3K, KBTBD2, MTA3, LRRC49, FAM131A, GNB2, TOP6BL, LBH, C21orf91, CSK, NDUFA12, HEXIM2, DDX28, ARPC2, FNDC9, HCAR1, CHMP3, ARL6IP5,
BANF1, C19orf25, HROB, DIP2A, CASP8AP2, GTF2A1, ADAMTS6, CMIP, DDHD1, GABARAPL1, FBXL16, C12orf57, ARHGAP31, CACNG8, ATP5MC2, FUBP3, ADAM5, GCDH, ARF6, MS4A13, ECT2, CYTIP, CDK5RAP3, GGT6, CREBL2,
KDM3A, APPL1, ARRB2, CHTF8, H2AX, AMHR2, MELTF, CD300LD, CDC25A, HIC2, INPP5D, MISP, IL3RA, EIF2AK4, DENND1B, ATP6V0A1, LRRC1, MADD, ARHGAP26, JTB, ARHGEF6, LIN28B, ASCC3, CEP164, KRT2,
EXOSC4, LSM11, BAG4, FKRP, MRI1, ABI2, DUSP4, MINK1, IMP4, GFOD2, CHRM5, H2AC8, DNAJB6, CCR4, CD6, MARCHF5, MTMR11, IL12RB1, GALT, BMF, VEGFD, AKIRIN2, MEX3D, CCDC80, LANCL1,
NDUFA1, GCAT, MGAT5, FBXO8, LZIC, COA4, H4C4, CSNK2A1, GALNT1, ABHD16A, CHAC2, CFP, MSI2, AMMECR1, MORF4L2, GUCD1, IPO11, ERICH6B, ALG5, IL15, GGA2, METTL8, HSPA4, HERC4, DSTN,
DDX4, BCL2A1, FURIN, ATP6V1B2, FAM169BP, APOD, HTRA4, COX6B1, MED12, KLF5, ECHS1, MCOLN2, HADHB, MAP3K14, CNOT6L, FOXM1, CNNM4, CACNB4, CBFB, GPC1, NDUFA3, ATG2A, CASP7, IMMP2L, HMG20B,
GRM4, ELK4, ITGB5, CD79B, LTC4S, MBTPS2, HNRNPA0, MKKS, CLCC1, LTAP1, ING2, FHIP1A, CLSPN, BCL6, CRB3, CDKAL1, EXT2, FEM1B, ACYP1, DFFA, MRPL24, ANKRD54, EYA1, BIN2, DDX19B,
EFCAB7, ITGA4, EIF4E, SLC71A1, MIR192, DENND2A, COBLL1, GPR155, HOXA1, GBGT1, DNAJA1, IL10, CNOT4, FGD6, KIF13B, LAS1L, HIRIP3, FERRY3, HYAL3, AKR1B10, IRAK4, MOK, IZUMO4, EDEM1, KIF16B,
EEF1AKMT3, CHCT1, MGST2, N4BP2L2, ELK3, CSGALNACT2, NAP1L2, HILPDA, DRC4, GPM6A, MPZL1, MAST1, ABHD12, GABBR1, BCL2, MIR615, CASS4, GFI1, BATF, FCRL5, H3C3, GTF3C4, CDH6, DCAF17, FCRL1,
UTP4, MAEA, ACAD9, MRPL40, HNRNPH1, CPSF3, ERGIC1, ATCAY, NCKAP1, CAMK2A, ATG2B, CAPN10, LILRB3, CTPS1, BID, ARHGAP21, C9orf78, IL17RA, HELB, LMLN, CDKN2C, ELP3, CCDC15, DGKZ, H2BC9,
MLXIP, GCLC, NAA40, ELAPOR1, CDK2AP2, BACC1, MCAT, CRIM1, ICOSLG, MYC, LST1, DUSP23, GIMAP3P, FOXN2, LRR1, CLASRP, FRK, IL18R1, GADD45B, METAP1, COMMD10, MOG, HMGCR, KCNV2, FSD2,
CAST, RIMOC1, DSCR8, FLVCR1, GLO1, GON7, ATP6V1G1, LOC648044, MAPK4, AGBL5, MED18, C2CD3, HPDL, MTX1, ALPK2, HPS4, DCLRE1A, CPEB3, CD52, INPP5B, ECHDC1, MTTP, IRGM, FAM53B, IFNA4,
CA12, PRORP, MIR1199, IMPDH1, DRC9, FRS2, DNAJC12, MRPS33, KIAA1755, CSTL1, C1R, ARID2, ACSL5, DDX27, AMPD2, MDC1, MIR20A, E2F2, FAM156A, CEP120, HSD17B10, LRRC8D, ITGB4, CENPK, INIP,
BLCAP, MTMR1, HADHA, HMGCLL1, MEF2D, COX16, MRPS27, ACBD4, KCNK6, CRYBG1, MLKL, ETS1, EIF1, BTF3L4, ARMH3, ASB8, MARCHF8, MXD3, CRNKL1, CENPQ, DMXL2, NEAT1, ATP6V1A, CDC123, ARF5,
CFI, CCDC14, ATAD5, CEP72, KDM4D, DNAJB14, HOMER1, MEMO1, ID3, LAMB3, CCDC63, EIF3J, ATXN2, CIAO2A, ACADL, MMADHC, FEN1, FAM174C, HOXB4, CASP8, AMBRA1, CLASP1, DOCK9, BICDL2, ACOX3,
GPATCH11, EPN2, GOLGA3, CDC26, DR1, HEBP2, GPBAR1, LRIG2, MED17, SHLD2, HSPB9, MRPL39, HEATR6, CLCN2, GLIPR1, C2CD5, KIF1B, MED13, SPMIP3, ASXL2, MORC3, NCOR2, LPGAT1, ESR1, ADPRM,
NDUFAF4, DPCD, CHKA, CHSY1, GHR, CRTC2, FHIT, CAMK1G, ARL8B, DHX29, IFI30, G6PC3, DPP8, YJU2, MYL6, APC2, ARAP2, HNRNPA2B1, ARIH2, ACOT8, ATP13A1, EIF5A, IL4, TMEM250, NOPCHAP1,
MAPK1IP1L, GM2A, FYTTD1, ARHGAP15, EVX1, ETV5, ITSN1, CRK, MIGA2, EIF2D, ADSS2, ACTR8, NIPSNAP2, NABP2, ANKRD10, MIR759, MAPKBP1, INO80D, LIMK2, CDC42EP4, LSM1, INTS2, DTD1, GPKOW, ARID3B,
DHRS3, AGO2, LPIN2, COTL1, HMGN3, HSPA13, KNTC1, BAZ1B, GSTP1, MOB1A, ACP6, IFRD2, C18ORF21, CPED1, SPMIP6, CNEP1R1, FOXO1, BABAM2, MKRN1, MBLAC2, CENPN, GSX1, KHNYN, KAT6A, MAML3,
BMX, ELP5, LARS2, HOXB1, CALHM6, HHEX, H3C11, IER2, MED15, FGL2, HBP1, DUSP28, MRPL32, MMP25, ATP2B4, MIR194-2, ATXN7L3, DNAJC14, GRAMD2B, FMNL3, MSH2, CCDC77, ABCC3, FBXW7, PIERCE2,
MPDU1, CHTOP, C17orf75, CCDC184, B4GALT7, ILF3, CASP1, IFI35, AGPAT3, CARMIL1, HCFC1, GEMIN2, METTL1, GFRAL, ATF5, LMTK2, ACAP1, LRCH3, TLE5, ANKRD13A, H2AC12, ACVR2A, FAM169A, FZD5, ABI1,
MBD3, EXTL1, ANK3, HOXC5, NDUFC1, ETNK1, KBTBD7, HMOX1, CDH12, ASL, KIF4A, LRIF1, ERI1, CCDC12, IER3IP1, CREB3, DUSP22, FABP12, KHDC4, HIVEP1, MIR146B, MAP3K3, EMC9, KGD4, GEN1,
BKGD, ATAD2, EOGT, FREM3, COPS7A, CD74, DDX31, METTL13, CILP, ABRAXAS2, GAS2, CERS1, DBT, KIT, DUSP19, GPAT3, HAUS2, CDC42, ELOVL5, LYSMD3, HACD2, ANTXR1, COX7B, DDX21, CAMK2N1,
MORN2, ITGA6, ABHD14B, ANKS1A, KCNG3, CAD, DNLZ, FBXL20, KYNU, EBAG9, FARSB, LTBP3, HNRNPA3, BLTP2, DNAJC13, DPAGT1, INO80C, LIN9, FNIP2, ABCA7, KLHL25, MANBA, EXT1, FES, NAA15,
BCO2, CHMP2A, H1-8, CUBN, IRF9, EHF, FBXO43, KIF9, NDRG3, ART5, CCDC170, MYL12B, FLVCR2, CTCF, BCL10, CHN1, MIR208B, ADAMTS7, GEMIN5, LIPE, MNS1, MIR34A, CEP55, CYC1, DRC2,
KDM3B, ABCG1, CCDC116, IRF2, CENPS, ELL3, LRP1, FNBP1L, CATSPERD, EIF4ENIF1, CXXC4, DHX33, DESI1, NDC80, HEXIM1, MIDN, EP300, HS6ST1, FAM219B, MAN1A2, KRT25, ADAMTSL4, CD48, DUOXA1, GRPEL2,
MRPS6, LRRC73, CUX1, CWH43, DNAJC3, INSYN2B, CARMIL3, ITSN2, C11orf24, CNBD2, EHBP1, ARMC6, ARL15, EIF4A3, NAA50, FKBP1A, HACD3, MAP2K3, CDK7, CAB39L, CENATAC, ELOVL7, ERLIN1, H4C6, CCNB1,
NBR1, ISCU, MCUB, HNRNPF, ARHGAP20, GIMAP8, IFNAR1, IVNS1ABP, HLA-DMB, H2AZ1, NDUFS1, NAA80, HAS2, ACKR2, NEK5, FCHO2, FLNB, INTS4, JPT1, MRPS21, TMEM266, DENND2D, HLA-A, ACTR3, CDK19,
IKBIP, CCDC171, KLC2, CREB1, KLF9, ERBB3, ASF1A, H2BC13, CCDC93, C9orf72, MRPL57, CFAP95, NECAP1, CXXC5, HABP2, MEI1, CES1, CARD6, COMMD1, KPNB1, MORF4L1, KIAA0408, FBXO34, CYTH4, ADAT1,
DTWD2, PALS2, EGR2, HOXA3, ACVR2B, IL13, GLP2R, ERCC6, MSN, DIMT1, LUM, MYNN, MIR484, JAK2, NADK2, EIF4EBP2, CHD7, TMEM131L, KPNA3, BMP8A, COQ5, CMAS, DEDD, ATXN3, IL23A,
FAM13B, ACAT1, ELMOD3, HACL1, BPTF, GTF2H2, CIZ1, MTMR12, MCFD2, DLEU2, TASOR, NEFM, CCDC138, ANG, KIF5B, FXR2, MIR92A1
